ISHIKAWAHERAKLIO02ER ENDOMETRIUM TenPx42
Homo sapiens, Enrichr library CCLE Proteomics 2020

Set type: proteins with high abundance in a cell line or tissue by mass spectrometry
Resource: https://portals.broadinstitute.org/ccle

Genes (489):
ACO2, ACSS3, ACTN2, ACTR6, ADAM22, ADGRA3, ADNP, ADRA2A, AEBP1, AFF1, AGRN, AIF1L, AKAP5, AKAP8, AKAP8L, AKIP1, AKIRIN1, AKT1, ALDH1L2, ALDH6A1, ALPG, ALPK1, ANK3, ANKLE2, AP1AR,
ARID1B, ARID2, ARPC1A, ASTE1, ASXL1, ATAD3C, ATF2, ATF7, ATF7IP, ATP7B, ATPAF1, B9D2, BAG2, BAG4, BANP, BCKDHA, BCKDHB, BCL7C, BEND3, BLTP1, BMPR1A, BPNT2, BRD8, C16orf96, C5orf24,
CADM4, CALR, CBARP, CBX1, CBX4, CCDC120, CCDC154, CCDC47, CCDC8, CCNT1, CDCA2, CDH3, CDNF, CDPF1, CDR2, CELSR2, CEP131, CERT1, CETN2, CGREF1, CHERP, CIZ1, CLGN, CLIC6, CMC2,
CNOT3, CNPY2, COL9A2, COX6A1, COX6B1, COX7B, COXFA4, CPSF7, CREG1, CRELD1, CRELD2, CRLF1, CSPP1, CTAGE1, CTAGE15, CUX1, CXXC5, DAG1, DBT, DDIT3, DDRGK1, DDX5, DHX32, DLG3, DNAJB11,
DNAJC3, DNAL4, DNMT3A, DOT1L, DSN1, E2F6, E4F1, EDNRB, EFNB3, EGFL7, EHMT1, ELAPOR2, ELF2, EMSY, EPC1, EPN3, ERLIN2, ERP29, ESPN, ESRP1, ETAA1, ETFBKMT, ETFDH, EXOG, FAM117B,
FAM133B, FAM184B, FAM89B, FAM8A1, FAT2, FBN2, FECH, FGD1, FIZ1, FLVCR1, FMN1, FNBP4, FNDC3A, FRAS1, FYTTD1, GAB2, GALC, GATAD2A, GFRA3, GGH, GID8, GLS2, GLUL, GMEB1, GMEB2,
GMFB, GOLGA2, GOLGA3, GOLGA4, GOLGA8H, GOLIM4, GOLM2, GORAB, GPANK1, GPT2, GPX7, GTF3C6, HADH, HDAC3, HGFAC, HMBOX1, HMGN1, HMGN5, HNRNPA0, HNRNPA1, HNRNPA3, HNRNPC, HNRNPF, HNRNPH2, HNRNPK,
HOMER1, HPS6, HRC, HSP90B1, HSPA5, HYOU1, IL17RC, ING3, JUND, KANSL1, KAT14, KAZN, KCTD10, KCTD2, KHDRBS2, KIAA1217, KIF24, KIF26B, KIF4A, KLHDC8B, KMT2C, KMT2E, L1RE1, LAMA5, LAMB2,
LAMP1, LARP4, LMNB1, LRP6, LUZP1, LZTS3, MAD1L1, MAF, MAGEA12, MAGOHB, MALSU1, MANF, MAP7, MARCKSL1, MBD1, MDC1, MEAF6, MECOM, MED21, MED7, MEGF6, MEGF9, MEIS1, MESD, MFAP1,
MGA, MIA2, MIA3, MLLT6, MMAB, MNAT1, MPP3, MRM3, MRPL32, MRPL38, MRPL4, MRPL42, MRPL43, MRPL51, MRPL52, MRPL57, MSANTD3, MSI1, MSRB3, MTA2, MTARC1, MTERF4, MTHFD2, MTRF1, MYCN,
NABP2, NAGA, NATD1, NCALD, NCAPH2, NCBP3, NCOA5, NCOR1, NCR3LG1, NDUFA10, NDUFA12, NDUFA7, NDUFAB1, NDUFB1, NDUFB11, NDUFB8, NDUFB9, NDUFS1, NDUFS3, NDUFS6, NDUFV1, NEB, NFIA, NFIC, NFRKB,
NHSL1, NHSL3, NKIRAS2, NKX2-5, NLGN2, NLRC5, NONO, NOTCH1, NOTCH3, NRG1, NRSN2, NUCB1, NUCB2, NUMB, NUP35, NUP37, NUP58, ODF2L, OGDHL, OS9, PABPN1, PAF1, PAGR1, PARD6A, PAX6,
PCDH9, PCGF6, PCM1, PCYT1A, PDE6C, PDIA3, PDIA4, PDIA6, PDPK1, PET100, PGAM5, PGRMC2, PHACTR3, PHC1, PHC3, PHF10, PHF12, PHLDB3, PIBF1, PIM2, PKP4, PLA2G12A, PLEKHA3, PLXNB1, POFUT4,
POLR2D, POLR3H, POTEI, PPIB, PPIF, PPP1R14C, PPP1R16A, PRC1, PRDM2, PRDX4, PRKCSH, PRMT6, PROM1, PROSER1, PRP4K, PRR14L, PRRC2B, PTPN18, PYGO1, R3HCC1, RAB11FIP3, RAB21, RAP2A, RBBP4, RBBP8,
RBFOX2, RBM10, RBM14, RBM17, RBM3, RBM5, RBM7, RBP7, RBSN, RC3H2, RCN2, RCN3, RCOR3, RDH13, REV1, RFLNB, RHOA, RMND5A, RNF168, RNFT2, RPRD1A, RPSA, RREB1, RSRC1, SAFB2,
SAP130, SCAF1, SDF2, SDF2L1, SECISBP2L, SEMA3A, SERPINB7, SETD2, SETDB2, SF3A1, SF3A3, SFMBT2, SFPQ, SFR1, SGF29, SHMT2, SHROOM2, SIX2, SIX5, SLAMF7, SLC34A2, SLC38A1, SLITRK5, SMARCB1, SMARCD1,
SMARCE1, SMG7, SNAP23, SNRNP40, SNRPD2, SNRPF, SNRPG, SOX11, SPON1, SPRY1, SPTBN2, ST8SIA4, STRN, STRN4, SUGP1, SUOX, SYNCRIP, SYTL1, TADA2A, TAF5, TANC1, TARDBP, TASOR2, TCF20, TCTN1,
TCTN2, TDRD3, TFAP4, TFCP2, THOC7, TIA1, TIAL1, TJP3, TMED10, TMED9, TMEM258, TMEM9, TOMM22, TOPAZ1, TOX4, TPR, TRIM2, TRIM27, TTN, TWSG1, TXNL4A, UBN2, UBP1, ULBP1, USF1,
VAMP3, VASN, WDR33, WDR5, WFDC2, WTAP, XBP1, ZBED3, ZBED6, ZBTB10, ZBTB17, ZBTB2, ZBTB3, ZC3H10, ZC3H14, ZCCHC8, ZDHHC8, ZFP64, ZFYVE16, ZFYVE9, ZGRF1, ZIC2, ZKSCAN4, ZNF121, ZNF148,
ZNF189, ZNF268, ZNF280D, ZNF384, ZNF428, ZNF496, ZNF507, ZNF566, ZNF580, ZNF618, ZNF627, ZNF639, ZNF740, ZNF8
